Organism: Homo sapiens
Source: Harmonizome dataset CTD Gene-Chemical Interactions
Set type: chemical
Association: gene-chemical associations by manual literature curation
Measurement: association by literature curation

Genes (16):
- CALCA (calcitonin related polypeptide alpha)
- FOS (Fos proto-oncogene, AP-1 transcription factor subunit)
- IFNG (interferon gamma)
- IL10 (interleukin 10)
- IL1B (interleukin 1 beta)
- MAPK1 (mitogen-activated protein kinase 1)
- MAPK3 (mitogen-activated protein kinase 3)
- MAPK8 (mitogen-activated protein kinase 8)
- MAPK9 (mitogen-activated protein kinase 9)
- NOS2 (nitric oxide synthase 2)
- SST (somatostatin)
- STAT1 (signal transducer and activator of transcription 1)
- TAC1 (tachykinin precursor 1)
- TNFRSF1A (TNF receptor superfamily member 1A)
- TRPV1 (transient receptor potential cation channel subfamily V member 1)
- UCHL1 (ubiquitin C-terminal hydrolase L1)

Gene list: resiniferatoxin
A diterpenoid that has formula C37H40O9. (Chemical Entities of Biological Interest Ontology, CHEBI_8809)
Link: http://ctdbase.org/detail.go?type=chem&acc=C024353
